monoamine oxidase activity
Dictyostelium discoideum, Gene Ontology annotations

Catalysis of the reaction: RCH2NHR' + H2O + O2 = RCHO + R'NH2 + H2O2.

Identifier: GO:0097621
Synonyms: amine:oxygen oxidoreductase (deaminating) activity
Parent terms: is a oxidoreductase activity, acting on the CH-NH2 group of donors, oxygen as acceptor
Child terms with annotated genes: primary methylamine oxidase activity (13)
Aspect: molecular function
Evidence codes: IBA biological aspect of ancestor; IEA electronic annotation

Genes annotated directly: enables, IEA; IBA (6):
maoC-1 maoC-2 maoA maoB-1 maoB-2 maoD

Further genes annotated to more specific terms (7):
- DDB_G0271472 (hypothetical protein)
- DDB_G0271476 (hypothetical protein)
- DDB_G0287411 (hypothetical protein)
- DDB_G0291301 (amine oxidase)
- DDB_G0293662 (hypothetical protein)
- ddo-1 (D-amino-acid:oxygen oxidoreductase)
- ddo-2 (D-amino-acid:oxygen oxidoreductase)
